Organism: Mus musculus
Source: CellMarker 2.0
Tissue: Kidney
Condition: normal

Marker genes (22):
- Alcam (activated leukocyte cell adhesion molecule): single-cell sequencing (PMID 28851704)
- Ank3 (ankyrin 3, epithelial): single-cell sequencing (PMID 28851704)
- Aprt (adenine phosphoribosyl transferase): single-cell sequencing (PMID 28851704)
- Atp1b1 (ATPase, Na+/K+ transporting, beta 1 polypeptide): single-cell sequencing (PMID 28851704)
- Cdca7 (cell division cycle associated 7): single-cell sequencing (PMID 28851704)
- Chchd10 (coiled-coil-helix-coiled-coil-helix domain containing 10): single-cell sequencing (PMID 28851704)
- Dkk1 (dickkopf WNT signaling pathway inhibitor 1): single-cell sequencing (PMID 28851704)
- Etl4 (enhancer trap locus 4): single-cell sequencing (PMID 28851704)
- Fibin (fin bud initiation factor homolog (zebrafish)): single-cell sequencing (PMID 28851704)
- Id2 (inhibitor of DNA binding 2): single-cell sequencing (PMID 28851704)
- Lig1 (ligase I, DNA, ATP-dependent): single-cell sequencing (PMID 28851704)
- Mcm5 (minichromosome maintenance complex component 5): single-cell sequencing (PMID 28851704)
- Mest (mesoderm specific transcript): single-cell sequencing (PMID 28851704)
- Nasp (nuclear autoantigenic sperm protein (histone-binding)): single-cell sequencing (PMID 28851704)
- Nsg1 (neuron specific gene family member 1): single-cell sequencing (PMID 28851704)
- Pcna (proliferating cell nuclear antigen): single-cell sequencing (PMID 28851704)
- Pcna-ps2 (proliferating cell nuclear antigen pseudogene 2): single-cell sequencing (PMID 28851704)
- Ptn (pleiotrophin): single-cell sequencing (PMID 28851704)
- S100g (S100 calcium binding protein G): single-cell sequencing (PMID 28851704)
- Slf2 (SMC5-SMC6 complex localization factor 2): reported as Fam178a; single-cell sequencing (PMID 28851704)
- Tfrc (transferrin receptor): single-cell sequencing (PMID 28851704)
- Tsr1 (TSR1 20S rRNA accumulation): single-cell sequencing (PMID 28851704)

Cell type: Cortical cell, Kidney
Cell Ontology: CL:0002681
Papers: Psychrophilic proteases dramatically reduce single-cell RNA-seq artifacts: a molecular atlas of kidney development. Development (Cambridge, England) 2017 (PMID 28851704)
